Organism: Homo sapiens
Source: ChEA3 tissue library, urinary
Content: genes co-expressed with the factor in samples of this tissue

Co-expressed genes (300):
ZNF33A, SLC68A2P, ZNF91, ZNF846, HECTD2, SPG11, DGKH, LONP2, ZNF83, TRIM66, WASH5P, RP11-255H23.2, FRY, ACP6, CRIPTOP5, ZNF528, BNIP3P16, PATJ, ZNF808, ZNF493, ZNF626, ACTR3C, DDX18P5, PPFIBP2, STK32A,
RP1-315G1.1, GTF2I, RPS27P1, ZNF160, CCSER1, ZNF655, KRTAP5-7, CMYA5, ZNF248, RSRP1, RP11-420A21.1, ZNF252P, ZNF708, RP1-95L4.2, ZNF552, GS1-165B14.2, CYP3A5, OGA, RP11-995C19.2, ZNF321P, SMG1, ZKSCAN1, LCOR, ZNF33BP1, SDR42E1,
INPP4B, MLH3, BRWD1P3, NHLRC3, BNIP3P26, SCAF11, PLEKHH1, RP11-351O1.3, NFAT5, SPDYE16, FBXL4, ZNF780B, KARS1P1, TMC7, ZNF561, ARID1B, ZNF662, ATF7IP, RP11-507K12.1, ZNF320, TRIM13, NAIP, OMG, ANKMY1, ZNF562,
RP11-354B3.1, ENOSF1, AHSA2P, BNIP3P8, PSMD10P1, AP000769.1, CYP4Z2P, RP11-22B10.3, COX6CP18, SYTL2, ZFP62, NDUFS5P1, RP11-798G7.4, BNIP3P25, RP11-474D14.2, ZNF587B, ZDHHC21, B4GALNT2, CTD-2062A1.2, ZNF440, IPO5P1, GSTM2, VPS13C, SMG1P1, ANKRD50,
AC009310.1, OR5P3, OXR1, ZNF75D, SLC14A1, RP11-332O19.2, RP11-108M11.3, ZNF439, PTPN13, OR5P1P, FAM111A, AC006461.2, PCMTD2, RBL2, LNPEP, PTGR3, UBN2, NF1, ZBED5, TIGD1, RP5-1049G16.4, ZNF254, MCTP2, DMAC2L, ACOXL,
SORL1, GCNT4, ZFP14, GAPDHP42, BTBD16, OR5P4P, TMEM63A, MSI2, RP11-631M21.7, SPDYE8, TOMM20P3, RP11-351O1.4, VWA8, STON2, ZNF107, ZNF486, RP11-162G10.1, TET2, ZMYM2, SPDYE10, REL, CHD9, ZNF44, ZNF611, NPIPB4,
RP11-108A14.2, ZNF441, USP31, MECOM, ABCA6, ATG14, AC002543.2, POLR2J2, ZNF776, ARFGEF3, CDC42EP3P1, AGO4, DGLUCY, ZNF737, RPL37P1, MAPK10, FRG1KP, IKZF2, ZNF736, AKAP9, TRIM38, ZNF69, CYB5R2, FER1L4, ZNF292,
CTD-2331H12.5, POC1B, ZNF81, TRIM4, HLA-DQA1, ZNF37BP, CTNND1, NADSYN1, CENPUP2, BNIP3P10, RPL12P36, MRTFB, RP11-829H16.5, RP11-1023L17.1, HERC2P9, BAZ2B, NKTR, KRTAP5-9, DDX3P1, FRK, ZNF700, TMEM198B, SPIN3, POLI, ABRA,
SPIN2A, LOC100421166, SECISBP2, AKAP11, FAM219B, OGT, RP11-386M24.5, NSUN6, FSIP2, NPIPB5, ARSDP1, FNTA, CROT, TBX3, PFN1P2, BLTP1, ZNF814, CFAP44, SLX4IP, SNX14, ZNF826P, MARK3P1, PLEKHA5, CYP19A1, ZNF84,
BPTF, MON2, AC091069.1, TATDN2P2, UGT1A13P, ZNF43, ZNF280D, BMP2KL, TSC1, ST3GAL5, RAB11FIP1P1, TRAK1, WDR27, PGAP1, NHLRC2, SGPL1, KMT2C, ZNF211, UBXN2B, POU5F2, VPS13D, ZNF577, NAPEPLD, ZNF559, RPL9P30,
INSYN2A, TTLL3, BNIP3P39, ADGB, AC007000.10, RNF213, ANKRD20A5P, SERINC5, LPP, NPEPPS, NAALADL2, RP11-349G13.3, RP11-274B21.1, DENND2D, HSD17B2, SLC24A1, ERN2, MKLN1, ZNF75BP, ARID2, OR7A19P, DDX3P2, ATP8B1, ABO, SAMD12,
SPICE1, FAT1, RP11-420B22.2, ZNF37A, MPPED2, PROX2, COX5BP3, SLC26A5, ACOT11, ZNF253, RP11-325L12.5, TMEM168, AAK1, VPS13B, ELK4, BNIP3P42, PIK3C3, JMJD7-PLA2G4B, LIMD1, SPATA31G1, ABCA5, SP1, MINDY2, ZNF586, SMG1P3

Transcription factor: ZNF33B (zinc finger protein 33B)
